Organism: Caenorhabditis elegans
Source: WormEnrichr library Phenotypes WormBase 2018
Set type: genes associated with a phenotype

Genes (32):
arx-1, bltp-3B, C08F8.10, ceh-43, egg-6, exc-1, exc-3, exc-4, exc-5, exc-6, exc-7, exc-8, exc-9, ifa-3, ifc-2, lam-1, let-4, let-51, let-526, let-653, mig-6, mua-6, nhr-31, nhr-67, pros-1,
snfc-5, sptf-3, tbx-33, vha-1, vha-13, vha-4, vha-8

Gene set: excretory canal morphology variant WBPhenotype:0000704
